Leukemia_Sanchez-Guijo08_77genes
Homo sapiens, GeneSigDB

SuppTable2j Genes related to transcription

Tissue: Leukemia
Study organism: Human
Platform: affy_U133A
Source paper: PMID 18722011, SuppTable2j1

Genes (76):
- GTF2B (general transcription factor IIB)
- QKI (QKI, KH domain containing RNA binding)
- NR6A1 (nuclear receptor subfamily 6 group A member 1)
- BMAL2 (basic helix-loop-helix ARNT like 2)
- NUDT21 (nudix hydrolase 21)
- TIMELESS (timeless circadian regulator)
- SMARCC2 (SWI/SNF related BAF chromatin remodeling complex subunit C2)
- HOXC11 (homeobox C11)
- ZKSCAN4 (zinc finger with KRAB and SCAN domains 4)
- TRIP11 (thyroid hormone receptor interactor 11)
- CEBPZ (CCAAT enhancer binding protein zeta)
- VDR (vitamin D receptor)
- SFSWAP (splicing factor SWAP)
- RAD54L (RAD54 like)
- COPS2 (COP9 signalosome subunit 2)
- ZNF419 (zinc finger protein 419)
- SRCAP (Snf2 related CREBBP activator protein)
- ASCL3 (achaete-scute family bHLH transcription factor 3)
- RPF1 (ribosome production factor 1 homolog)
- ZFPL1 (zinc finger protein like 1)
- ZMYM2 (zinc finger MYM-type containing 2)
- MTF1 (metal regulatory transcription factor 1)
- SIN3B (SIN3 transcription regulator family member B)
- SF3A2 (splicing factor 3a subunit 2)
- TCF25 (TCF25 ribosome quality control complex subunit)
- PAPOLA (poly(A) polymerase alpha)
- SIRT3 (sirtuin 3)
- CNOT2 (CCR4-NOT transcription complex subunit 2)
- ZNF75D (zinc finger protein 75D)
- MAGOH (mago homolog, exon junction complex subunit)
- ZNF580 (zinc finger protein 580)
- SP100 (SP100 nuclear body protein)
- SMARCE1 (SWI/SNF related BAF chromatin remodeling complex subunit E1)
- RASSF7 (Ras association domain family member 7)
- MED4 (mediator complex subunit 4)
- ZFX (zinc finger protein X-linked)
- RBM14 (RNA binding motif protein 14)
- GLI2 (GLI family zinc finger 2)
- SERTAD2 (SERTA domain containing 2)
- RP1-170O19.21
- ZNF236 (zinc finger protein 236)
- VEZF1 (vascular endothelial zinc finger 1)
- RBM4B (RNA binding motif protein 4B)
- MBD2 (methyl-CpG binding domain protein 2)
- ADNP2 (ADNP homeobox 2)
- TAF6L (TATA-box binding protein associated factor 6 like)
- BCAS2 (BCAS2 pre-mRNA processing factor)
- CLOCK (clock circadian regulator)
- ZNF337 (zinc finger protein 337)
- L3MBTL1 (L3MBTL histone methyl-lysine binding protein 1)
- ZNF281 (zinc finger protein 281)
- HDAC6 (histone deacetylase 6)
- MED1 (mediator complex subunit 1)
- IRF4 (interferon regulatory factor 4)
- PGAP4 (post-GPI attachment to proteins GalNAc transferase 4)
- LIMD1 (LIM domain containing 1)
- ELF5 (E74 like ETS transcription factor 5)
- NR1H3 (nuclear receptor subfamily 1 group H member 3)
- FOXK2 (forkhead box K2)
- TCF20 (transcription factor 20)
- POLRMT (RNA polymerase mitochondrial)
- IKBKG (inhibitor of nuclear factor kappa B kinase regulatory subunit gamma)
- MEF2D (myocyte enhancer factor 2D)
- ELL (elongation factor for RNA polymerase II)
- MSL3 (MSL complex subunit 3)
- SMARCD1 (SWI/SNF related BAF chromatin remodeling complex subunit D1)
- PKNOX1 (PBX/knotted 1 homeobox 1)
- MBD3 (methyl-CpG binding domain protein 3)
- IGHMBP2 (immunoglobulin mu DNA binding protein 2)
- RYBP (RING1 and YY1 binding protein)
- RFX5 (regulatory factor X5)
- TFCP2L1 (transcription factor CP2 like 1)
- TEAD4 (TEA domain transcription factor 4)
- ZFHX4 (zinc finger homeobox 4)
- EP400 (E1A binding protein p400)
- DDX24 (DEAD-box helicase 24)
